Organism: Arabidopsis thaliana
Source: Gene Ontology annotations
Aspect: biological process
Further genes annotated only to more specific terms: 342
Evidence codes: IBA biological aspect of ancestor; IDA direct assay; IEA electronic annotation; IMP mutant phenotype

Genes annotated directly (7):
- APTX (APRATAXIN-like protein): acts upstream of or within, IDA PMID:19896942
- HIT3 (HIS triad family protein 3): acts upstream of or within, IDA PMID:19896942 | involved in, IBA
- SIR (sulfite reductase): acts upstream of or within, IMP PMID:23221833 | involved in, IEA
- SOX (sulfite oxidase): acts upstream of or within, IDA PMID:11598126 | involved in, IBA; IEA
- CPNIFS (chloroplastic NIFS-like cysteine desulfurase): acts upstream of or within, IDA PMID:12427997
- HINT4 (histidine triad nucleotide-binding 4): acts upstream of or within, IDA PMID:19896942
- HINT3 (histidine triad nucleotide-binding 3): acts upstream of or within, IDA PMID:19896942 | involved in, IBA

Genes annotated directly: involved in, IEA (6):
AT5G09290, AT5G63990, CBL, HL, SAL1, SAL2

GO term: sulfur compound metabolic process
The chemical reactions and pathways involving the nonmetallic element sulfur or compounds that contain sulfur, such as the amino acids methionine and cysteine or the tripeptide glutathione.
Identifier: GO:0006790
Synonyms: sulfur metabolism; sulphur metabolic process; sulphur metabolism
Parent terms: is a metabolic process
Child terms with annotated genes: sulfur amino acid metabolic process (51); sulfate assimilation (21); acyl-CoA metabolic process (46); glutathione metabolic process (62); biotin metabolic process (4); lipoate metabolic process (2); coenzyme A metabolic process (16); sulfide oxidation (1); glucosinolate metabolic process (112); S-methylmethionine metabolic process (3); thiamine-containing compound metabolic process (9); sulfur compound biosynthetic process (153); sulfur compound catabolic process (47); S-adenosylmethionine metabolic process (21); sulfolipid metabolic process (3); sulfation (17); thiazole metabolic process (1); hydrogen sulfide metabolic process (8)
